hemoglobin complex
Danio rerio, Gene Ontology annotations

An iron-containing, oxygen carrying complex. In vertebrates it is made up of two pairs of associated globin polypeptide chains, each chain carrying a noncovalently bound heme prosthetic group.

Identifier: GO:0005833
Synonyms: haemoglobin complex
Parent terms: is a protein-containing complex; part of cytosol
Aspect: cellular component
Evidence codes: IBA biological aspect of ancestor; IEA electronic annotation; ISS sequence or structural similarity

Genes annotated directly (4):
- hbaa2 (hemoglobin, alpha adult 2): part of, IEA
- hbae5 (hemoglobin, alpha embryonic 5): part of, IEA; IBA
- hbba1 (hemoglobin, beta adult 1): part of, IEA; ISS; IBA
- hbba2 (hemoglobin, beta adult 2): part of, IEA; IBA
